Organism: Homo sapiens
Source: MSigDB 2026.2.Hs, GO biological process

Members (11):
- AKR1B1 (aldo-keto reductase family 1 member B)
- PFKFB2 (6-phosphofructo-2-kinase/fructose-2,6-biphosphatase 2)
- ALDOC (aldolase, fructose-bisphosphate C)
- GLYCTK (glycerate kinase)
- FBP1 (fructose-bisphosphatase 1)
- ALDOA (aldolase, fructose-bisphosphate A)
- TKFC (triokinase and FMN cyclase)
- FBP2 (fructose-bisphosphatase 2)
- KHK (ketohexokinase)
- ALDOB (aldolase, fructose-bisphosphate B)
- SORD (sorbitol dehydrogenase)

Gene list: GOBP_FRUCTOSE_METABOLIC_PROCESS
fructose metabolic process
Exact source: GO:0006000
